# TNK1

Organism: Homo sapiens
Source: Harmonizome dataset KEA Substrates of Kinases
Set type: kinase
Association: substrate-kinase associations from low-throughput or high-throughput phosphoproteomics data
Measurement: association by data aggregation

tyrosine kinase, non-receptor, 1. The protein encoded by this gene belongs to the tyrosine protein kinase family. Tyrosine protein kinases are important regulators of intracellular signal transduction pathways, mediating cellular proliferation, survival, and development. This gene is highly expressed in fetal tissues and at lower levels in few adult tissues, thus may function in signaling pathways utilized broadly during fetal development, and more selectively in adult tissues. It plays a negative regulatory role in the Ras-Raf1-MAPK pathway, and knockout mice have been shown to develop spontaneous tumors, suggesting a role as a tumor suppressor gene. Alternatively spliced transcript variants encoding different isoforms have been found for this gene. [provided by RefSeq, Oct 2011] (NCBI Entrez Gene Database, 8711)

Genes (1):
SFN

Link: http://www.ncbi.nlm.nih.gov/gene/8711
